GO term: fructose biosynthetic process
Species: Sus scrofa
Database: Gene Ontology annotations
Description: The chemical reactions and pathways resulting in the formation of fructose, the ketohexose arabino-2-hexulose.
Identifier: GO:0046370
Synonyms: fructose anabolism; fructose biosynthesis; fructose formation; fructose synthesis
Parent terms: is a fructose metabolic process; is a hexose biosynthetic process
Aspect: biological process
Evidence codes: IBA biological aspect of ancestor; IEA electronic annotation

Genes annotated directly (2):
- AKR1B1 (aldo-keto reductase family 1 member B): involved in, IEA
- SORD (sorbitol dehydrogenase): involved in, IBA; IEA
